Organism: Homo sapiens
Source: miEAA, miRPathDB GO Biological process mature

microRNAs (25):
hsa-miR-101-3p, hsa-miR-126-3p, hsa-miR-140-5p, hsa-miR-199a-5p, hsa-miR-200c-3p, hsa-miR-203a-3p, hsa-miR-204-5p, hsa-miR-219a-5p, hsa-miR-296-5p, hsa-miR-29a-3p, hsa-miR-29b-1-5p, hsa-miR-29b-3p, hsa-miR-30b-5p, hsa-miR-320c, hsa-miR-378a-3p, hsa-miR-410-3p, hsa-miR-424-5p, hsa-miR-4693-5p, hsa-miR-4782-3p, hsa-miR-497-5p, hsa-miR-503-5p, hsa-miR-524-5p, hsa-miR-6838-5p, hsa-miR-9-5p, hsa-miR-92b-3p

microRNA set: artery development
